# X-linked centronuclear myopathy

Organism: Homo sapiens
Source: DisGeNET, all sources
Class: Congenital Abnormality

Score 0.3 or more (13):
- MTM1 (myotubularin 1)
- DNM2 (dynamin 2)
- BIN1 (bridging integrator 1)
- ACTA1 (actin alpha 1, skeletal muscle)
- MYH7 (myosin heavy chain 7)
- RYR1 (ryanodine receptor 1)
- STIM1 (stromal interaction molecule 1)
- TPM2 (tropomyosin 2)
- TPM3 (tropomyosin 3)
- SELENON (selenoprotein N)
- MTMR14 (myotubularin related protein 14)
- ORAI1 (ORAI calcium release-activated calcium modulator 1)
- CCDC78 (coiled-coil domain containing 78)

Score below 0.1, mostly text-mined (16):
- DES (desmin)
- MTMR2 (myotubularin related protein 2)
- MTMR1 (myotubularin related protein 1)
- CMTM1 (CKLF like MARVEL transmembrane domain containing 1)
- ACHE (acetylcholinesterase (Yt blood group))
- ATP2B3 (ATPase plasma membrane Ca2+ transporting 3)
- GABRA3 (gamma-aminobutyric acid type A receptor subunit alpha3)
- IDS (iduronate 2-sulfatase)
- MBNL1 (muscleblind like splicing regulator 1)
- NEFL (neurofilament light chain)
- SLC25A3 (solute carrier family 25 member 3)
- REG1A (regenerating family member 1 alpha)
- VIM (vimentin)
- MAMLD1 (mastermind like domain containing 1)
- PTPRU (protein tyrosine phosphatase receptor type U)
- MTMR12 (myotubularin related protein 12)

UMLS: C0410203
